reserpine
Homo sapiens, DSigDB

Evidence: PubChem bioassay activity

Targets (20):
- ESR1 (estrogen receptor 1): Potency 0.8477 uM; Ratio Potency (uM) 1.19739 uM; Ratio Potency (uM) 13.9742 uM; Potency 15.089 uM
- GLS (glutaminase): Potency 10.0 uM
- KCNH2 (potassium voltage-gated channel subfamily H member 2): Potency 0.7943 uM; Potency 5.0119 uM
- GMNN (geminin DNA replication inhibitor): Potency 11.2202 uM; Potency 29.8554 uM
- ABCB1 (ATP binding cassette subfamily B member 1)
- CYP19A1 (cytochrome P450 family 19 subfamily A member 1): Potency 16.7855 uM; Potency 27.2505 uM; Potency 56.025 uM
- THPO (thrombopoietin): Potency 31.6228 uM
- NR3C1 (nuclear receptor subfamily 3 group C member 1)
- TDP1 (tyrosyl-DNA phosphodiesterase 1): Potency 16.3601 uM
- NR1I2 (nuclear receptor subfamily 1 group I member 2): Potency 10.0 uM; Potency 35.4813 uM
- SNUPN (snurportin 1): Potency 11.5821 uM
- AHR (aryl hydrocarbon receptor): AhR Potency (uM) 12.5424 uM; AhR Potency (uM) 28.7255 uM; Potency 39.6627 uM; AhR Potency (uM) 68.4501 uM
- CBX1 (chromobox 1): Potency 39.8107 uM
- MPHOSPH8 (M-phase phosphoprotein 8): Potency 19.9526 uM
- BAZ2B (bromodomain adjacent to zinc finger domain 2B): Potency 28.1838 uM
- EHMT2 (euchromatic histone lysine methyltransferase 2): Potency 22.3872 uM
- ATAD5 (ATPase family AAA domain containing 5): Potency 10.0 uM; Potency 11.5774 uM
- RAN (RAN, member RAS oncogene family): Potency 11.5821 uM
- KPNB1 (karyopherin subunit beta 1): Potency 11.5821 uM
- AR (androgen receptor): Ratio Potency (uM) 9.67104 uM; AR Potency (uM) 38.4923 uM; Potency 61.0063 uM
